Organism: Homo sapiens
Source: Harmonizome dataset PFOCR Pathway Figure Associations 2024
Set type: pathway
Association: protein-pathway associations extracted from figures in published literature
Measurement: association by literature curation

Genes (8):
- ACLY (ATP citrate lyase)
- CS (citrate synthase)
- DLD (dihydrolipoamide dehydrogenase)
- DLST (dihydrolipoamide S-succinyltransferase)
- FH (fumarate hydratase)
- OGDH (oxoglutarate dehydrogenase)
- PC (pyruvate carboxylase)
- SDHA (succinate dehydrogenase complex flavoprotein subunit A)

Set: PMC2393790__F3
Citrate cycle genes are up-regulated in the brains of nurse bees (Pathway Figure Optical Character Recognition, )
Study: PMC2393790
Link: https://pfocr.wikipathways.org/figures/PMC2393790__F3.html
